Organism: Homo sapiens
Source: miEAA, miRTarBase mature

microRNAs (43):
hsa-miR-24-3p hsa-miR-4634 hsa-miR-5589-3p hsa-miR-27b-5p hsa-miR-130b-3p hsa-miR-106a-3p hsa-miR-21-5p hsa-miR-33a-3p hsa-miR-1304-3p hsa-miR-645 hsa-miR-4295 hsa-miR-299-3p hsa-miR-4772-3p hsa-miR-92a-3p hsa-miR-301b-3p hsa-miR-652-3p hsa-miR-590-5p hsa-miR-363-3p hsa-miR-3615 hsa-miR-4284 hsa-miR-25-3p hsa-miR-367-3p hsa-miR-4491 hsa-miR-301a-3p hsa-miR-203a-3p
hsa-miR-2276-5p hsa-miR-137-3p hsa-miR-5586-3p hsa-miR-8057 hsa-miR-6890-3p hsa-miR-375-3p hsa-miR-4307 hsa-miR-563 hsa-miR-380-5p hsa-miR-125b-1-3p hsa-miR-32-5p hsa-miR-92b-3p hsa-miR-3666 hsa-miR-454-3p hsa-miR-6800-3p hsa-miR-130a-3p hsa-miR-4657 hsa-miR-203a-5p

microRNA set: COX20
